Gene list: GOBP_REGULATION_OF_TOOTH_MINERALIZATION
Species: Homo sapiens
Database: MSigDB 2026.2.Hs, GO biological process
Description: regulation of tooth mineralization
Exact source: GO:0070170

Members (11):
- ENAM (enamelin)
- ODAPH (odontogenesis associated phosphoprotein)
- SLC4A2 (solute carrier family 4 member 2)
- BCOR (BCL6 corepressor)
- WNT6 (Wnt family member 6)
- CFTR (CF transmembrane conductance regulator)
- ASPN (asporin)
- TFAP2A (transcription factor AP-2 alpha)
- MMP20 (matrix metallopeptidase 20)
- AMTN (amelotin)
- AMELX (amelogenin X-linked)
